Set: apoa1
Species: Homo sapiens
Database: Harmonizome dataset GeneRIF Biological Term Annotations
Description: apolipoprotein A-I. This gene encodes apolipoprotein A-I, which is the major protein component of high density lipoprotein (HDL) in plasma. The protein promotes cholesterol efflux from tissues to the liver for excretion, and it is a cofactor for lecithin cholesterolacyltransferase (LCAT) which is responsible for the formation of most plasma cholesteryl esters. This gene is closely linked with two other apolipoprotein genes on chromosome 11. Defects in this gene are associated with HDL deficiencies, including Tangier disease, and with systemic non-neuropathic amyloidosis. [provided by RefSeq, Jul 2008] (NCBI Entrez Gene Database, 335)
Set type: biological term
Association: gene-biological term associations from literature-supported statements describing functions of genes
Measurement: association by literature curation

Genes (35):
A2M, ABCA1, ABCA7, ABCG8, ADIPOQ, ADRB3, APOA1, APOA2, APOA4, APOB, APOC2, APOC3, APOE, APOL1, APP, CETP, CP, CTSS, DUOX2, EGF, F7, GCG, GPX3, HPR, HPX,
LCAT, MIR27A, MIR27B, NAXE, NPC1L1, NPPA, RBP4, RNASE3, SAA4, SCARB1
